Relations of Homo sapiens KCNV2 in curated interaction databases, through Pathway Commons

KCNV2 interacts with AMZ2 (IntAct/BioGRID) [PMID 28514442]; ANKRD28 (IntAct/BioGRID) [PMID 32296183]; HSPA8 (IntAct/BioGRID) [PMID 28514442, 33961781]; KCNB1 (BioGRID/HPRD) [PMID 12060745, 34535971]; KCNC1 (BioGRID/HPRD) [PMID 12060745]; KCNF1 (BioGRID/HPRD) [PMID 12060745]; MTHFR (IntAct/BioGRID) [PMID 28514442, 33961781]; PRKN (BioGRID) [PMID 35256949]; VIRMA (BioGRID) [PMID 29507755].